# dpd

Organism: Homo sapiens
Source: Harmonizome dataset GeneRIF Biological Term Annotations
Set type: biological term
Association: gene-biological term associations from literature-supported statements describing functions of genes
Measurement: association by literature curation

Genes (9):
- TERT (telomerase reverse transcriptase)
- TYMS (thymidylate synthetase)
- TYMP (thymidine phosphorylase)
- PER1 (period circadian regulator 1)
- TK1 (thymidine kinase 1)
- CD82 (CD82 molecule)
- XDH (xanthine dehydrogenase)
- DPYD (dihydropyrimidine dehydrogenase)
- UMPS (uridine monophosphate synthetase)
